regulation of synaptic plasticity
Homo sapiens, Gene Ontology annotations

A process that modulates synaptic plasticity, the ability of synapses to change as circumstances require. They may alter function, such as increasing or decreasing their sensitivity, or they may increase or decrease in actual numbers.

Identifier: GO:0048167
Parent terms: is a modulation of chemical synaptic transmission; is a regulation of biological quality
Child terms with annotated genes: negative regulation of synaptic plasticity (3); positive regulation of synaptic plasticity (10); regulation of neuronal synaptic plasticity (51); regulation of synaptic plasticity by chemical substance (1); long-term synaptic potentiation (54); long-term synaptic depression (12); regulation of long-term synaptic potentiation (42); regulation of long-term synaptic depression (17); regulation of short-term synaptic potentiation (1); short-term synaptic potentiation (4)
Aspect: biological process
Evidence codes: IBA biological aspect of ancestor; IEA electronic annotation; IMP mutant phenotype; ISS sequence or structural similarity; NAS non-traceable author statement; TAS traceable author statement

Genes annotated directly (23):
- GRIN2B (glutamate ionotropic receptor NMDA type subunit 2B): involved in, NAS PMID:17526495; ISS
- LZTS1 (leucine zipper tumor suppressor 1): involved in, IBA
- RASGRF1 (Ras protein specific guanine nucleotide releasing factor 1): involved in, ISS; IBA
- CX3CR1 (C-X3-C motif chemokine receptor 1): involved in, TAS PMID:24352739
- PLK2 (polo like kinase 2): involved in, ISS; IBA; IEA
- PTK2B (protein tyrosine kinase 2 beta): involved in, TAS (occurs in postsynaptic density) PMID:25707991
- CDK5 (cyclin dependent kinase 5): involved in, TAS PMID:21473899; TAS PMID:24607229; ISS
- YWHAG (tyrosine 3-monooxygenase/tryptophan 5-monooxygenase activation protein gamma): involved in, IMP PMID:11824616
- EIF4EBP2 (eukaryotic translation initiation factor 4E binding protein 2): involved in, ISS; IBA; IEA
- CX3CL1 (C-X3-C motif chemokine ligand 1): involved in, TAS PMID:24352739
- MAPT (microtubule associated protein tau): involved in, TAS (occurs in hippocampal neuron; part of cellular response to brain-derived neurotrophic factor stimulus) PMID:28386764
- CNTN4 (contactin 4): involved in, TAS PMID:15106122
- JPH4 (junctophilin 4): involved in, IBA
- GRIN2D (glutamate ionotropic receptor NMDA type subunit 2D): involved in, NAS PMID:17526495; ISS; IEA
- AGER (advanced glycosylation end-product specific receptor): involved in, TAS (occurs in hippocampal formation; part of response to amyloid-beta) PMID:18367618; TAS (part of cellular response to amyloid-beta) PMID:19221410; TAS (occurs in hippocampal formation; part of response to amyloid-beta; occurs in cerebral cortex; part of response to amyloid-beta) PMID:20739563
- PPP3CB (protein phosphatase 3 catalytic subunit beta): involved in, TAS PMID:21531385
- GRIN1 (glutamate ionotropic receptor NMDA type subunit 1): involved in, NAS PMID:17526495; ISS
- GRIN2A (glutamate ionotropic receptor NMDA type subunit 2A): involved in, NAS PMID:17526495; ISS; IEA
- GRIN2C (glutamate ionotropic receptor NMDA type subunit 2C): involved in, NAS PMID:17526495; ISS; IEA
- BRSK1 (BR serine/threonine kinase 1): involved in, ISS (occurs in CA1 field of hippocampus; occurs in CA2 field of hippocampus; occurs in CA3 field of hippocampus); IEA
- JPH3 (junctophilin 3): involved in, IBA
- INS (insulin): involved in, TAS PMID:19188609
- SIPA1L1 (signal induced proliferation associated 1 like 1): involved in, ISS; IBA

Genes annotated directly: involved in, ISS; IEA (20):
ACE, ADGRB1, ATF4, BEST1, C22orf39, CALB2, CALHM2, DRD1, F2R, GHSR, GRIN3A, GRIN3B, MAP1A, NPAS4, OXTR, PTN, SCT, SLC38A1, SORCS3, UBE3A

Genes annotated directly: involved in, ISS (8):
- CPEB3 (cytoplasmic polyadenylation element binding protein 3)
- GIPC1 (GIPC PDZ domain containing family member 1)
- KAT2A (lysine acetyltransferase 2A)
- MEF2C (myocyte enhancer factor 2C)
- RAPGEF2 (Rap guanine nucleotide exchange factor 2)
- SCTR (secretin receptor)
- SYNGAP1 (synaptic Ras GTPase activating protein 1)
- YWHAH (tyrosine 3-monooxygenase/tryptophan 5-monooxygenase activation protein eta)

Genes annotated directly: involved in, IEA (6):
RARA, CALB1, IGSF11, GRID2, GRIA1, GRID1

Further genes annotated to more specific terms (135):
- PRRT2 (proline rich transmembrane protein 2)
- STAU2 (staufen double-stranded RNA binding protein 2)
- SHISA9 (shisa family member 9)
- NETO1 (neuropilin and tolloid like 1)
- LGMN (legumain)
- SYNPO (synaptopodin)
- SQSTM1 (sequestosome 1)
- MIR95 (microRNA 95)
- CALM2 (calmodulin 2)
- SHISA8 (shisa family member 8)
- PPFIA3 (PPFI scaffold protein A3)
- FAM107A (family with sequence similarity 107 member A)
- CHRNA7 (cholinergic receptor nicotinic alpha 7 subunit)
- RGS14 (regulator of G protein signaling 14)
- SYNGR1 (synaptogyrin 1)
- ACP4 (acid phosphatase 4)
- CDC20 (cell division cycle 20)
- CTNNB1 (catenin beta 1)
- CREB1 (cAMP responsive element binding protein 1)
- NEURL1 (neuralized E3 ubiquitin protein ligase 1)
- FXR2 (FMR1 autosomal homolog 2)
- RAB3A (RAB3A, member RAS oncogene family)
- STAU1 (staufen double-stranded RNA binding protein 1)
- ABL1 (ABL proto-oncogene 1, non-receptor tyrosine kinase)
- VGF (VGF nerve growth factor inducible)
- CAMK2B (calcium/calmodulin dependent protein kinase II beta)
- SLC24A2 (solute carrier family 24 member 2)
- PRRT1 (proline rich transmembrane protein 1)
- SYT7 (synaptotagmin 7)
- NSG1 (neuronal vesicle trafficking associated 1)
- MIR320D1 (microRNA 320d-1)
- GRIK2 (glutamate ionotropic receptor kainate type subunit 2)
- ADORA2A (adenosine A2a receptor)
- APOE (apolipoprotein E)
- NEUROD2 (neuronal differentiation 2)
- CALM1 (calmodulin 1)
- ADCY1 (adenylate cyclase 1)
- PRKAR1B (protein kinase cAMP-dependent type I regulatory subunit beta)
- MIR320B2 (microRNA 320b-2)
- MIR320B1 (microRNA 320b-1)
- MIR320A (microRNA 320a)
- PICK1 (protein interacting with PRKCA 1)
- PTEN (phosphatase and tensin homolog)
- KIT (KIT proto-oncogene, receptor tyrosine kinase)
- SLC8A3 (solute carrier family 8 member A3)
- MIR421 (microRNA 421)
- EPHB2 (EPH receptor B2)
- CHRD (chordin)
- CFL1 (cofilin 1)
- PDE9A (phosphodiesterase 9A)
- CPLX2 (complexin 2)
- ANAPC2 (anaphase promoting complex subunit 2)
- SYT12 (synaptotagmin 12)
- TSHZ3 (teashirt zinc finger homeobox 3)
- SSH1 (slingshot protein phosphatase 1)
- NRGN (neurogranin)
- DRD2 (dopamine receptor D2)
- MPP2 (MAGUK p55 scaffold protein 2)
- GRIA3 (glutamate ionotropic receptor AMPA type subunit 3)
- CAMK2D (calcium/calmodulin dependent protein kinase II delta)
- VAMP2 (vesicle associated membrane protein 2)
- CAMK2G (calcium/calmodulin dependent protein kinase II gamma)
- AKAP5 (A-kinase anchoring protein 5)
- PRKCG (protein kinase C gamma)
- SHISA7 (shisa family member 7)
- NCDN (neurochondrin)
- RAB8A (RAB8A, member RAS oncogene family)
- Homo sapiens (human) ncRNA
- CAMK2A (calcium/calmodulin dependent protein kinase II alpha)
- SORCS2 (sortilin related VPS10 domain containing receptor 2)
- NFATC4 (nuclear factor of activated T cells 4)
- ELOVL4 (ELOVL fatty acid elongase 4)
- SLC18A3 (solute carrier family 18 member A3)
- MIR320D2 (microRNA 320d-2)
- CALM3 (calmodulin 3)
- RAB5A (RAB5A, member RAS oncogene family)
- MIR541 (microRNA 541)
- PRKCZ (protein kinase C zeta)
- STX4 (syntaxin 4)
- MIR545 (microRNA 545)
- IQSEC2 (IQ motif and Sec7 domain ArfGEF 2)
- PENK (proenkephalin)
- SLC4A10 (solute carrier family 4 member 10)
- SLC8A2 (solute carrier family 8 member A2)
- PRNP (prion protein (Kanno blood group))
- CYP46A1 (cytochrome P450 family 46 subfamily A member 1)
- RAB11A (RAB11A, member RAS oncogene family)
- SYT4 (synaptotagmin 4)
- KCNB1 (potassium voltage-gated channel subfamily B member 1)
- SLC24A1 (solute carrier family 24 member 1)
- FXR1 (FMR1 autosomal homolog 1)
- SYP (synaptophysin)
- ARF1 (ARF GTPase 1)
- EPHA4 (EPH receptor A4)
- MIR324 (microRNA 324)
- ARC (activity regulated cytoskeleton associated protein)
- FMR1 (fragile X messenger ribonucleoprotein 1)
- YTHDF1 (YTH N6-methyladenosine RNA binding protein F1)
- SHISA6 (shisa family member 6)
- ZDHHC2 (zDHHC palmitoyltransferase 2)
- MIR320C2 (microRNA 320c-2)
- CLN3 (CLN3 lysosomal/endosomal transmembrane protein, battenin)
- DLG4 (discs large MAGUK scaffold protein 4)
- MIR30B (microRNA 30b)
- CRHR2 (corticotropin releasing hormone receptor 2)
- GRM5 (glutamate metabotropic receptor 5)
- CBLN1 (cerebellin 1 precursor)
- LILRB2 (leukocyte immunoglobulin like receptor B2)
- EIF2AK4 (eukaryotic translation initiation factor 2 alpha kinase 4)
- NTRK2 (neurotrophic receptor tyrosine kinase 2)
- MIR342 (microRNA 342)
- NOG (noggin)
- DBN1 (drebrin 1)
- MIR320E (microRNA 320e)
- ADORA1 (adenosine A1 receptor)
- RELN (reelin)
- SHANK2 (SH3 and multiple ankyrin repeat domains 2)
- MIR320C1 (microRNA 320c-1)
- SHANK3 (SH3 and multiple ankyrin repeat domains 3)
- NSMF (NMDA receptor synaptonuclear signaling and neuronal migration factor)
- TYROBP (transmembrane immune signaling adaptor TYROBP)
- APP (amyloid beta precursor protein)
- CD38 (CD38 molecule)
- S100B (S100 calcium binding protein B)
- RAB3GAP1 (RAB3 GTPase activating protein catalytic subunit 1)
- MIR337 (microRNA 337)
- LRRC7 (leucine rich repeat containing 7)
- ADCY8 (adenylate cyclase 8)
- MIR433 (microRNA 433)
- MME (membrane metalloendopeptidase)
- MAP1B (microtubule associated protein 1B)
- NPTN (neuroplastin)
- GSK3B (glycogen synthase kinase 3 beta)
- MCTP1 (multiple C2 and transmembrane domain containing 1)
- UNC13C (unc-13 homolog C)
